# NR2C2 (nuclear receptor subfamily 2 group C member 2)

Organism: Homo sapiens
Source: ChEA3 tissue library, circulatory
Content: genes co-expressed with the factor in samples of this tissue

Co-expressed genes (300):
LRCH3 SMG1 AAK1 ZNF445 DGKH STRN WNK1 LRIG2 KMT2C ARHGEF12 HMBOX1 STARD9 UBN2 VPS13D PCNX1 POU2F1 HIPK3 TTBK2 CYB5R5 PIKFYVE ZBTB44 RBM12B KMT2A C4BPB AC024560.3
NUFIP2 ZNF587 ZNF782 ADGB QKI NFAT5 ZNF814 B4GALNT2 STK33 CERS6 SMG1P3 CCDC125 IGFL4 MED13L MLLT10 BAZ2B RP11-453N18.1 CTD-2554C21.2 PLEKHA1 CFLAR AGO2 MCF2L ARID1B PDE7A MKLN1
PHIP SBF2 LPP ARID2 FAM135A LRRTM2 ZNF431 MYORG TIGD1 SHPRH AGO3 DYRK1A AKAP13 ZNF529 DPY19L2P2 AC008072.1 NPIPB9 ACOT11 RP11-9J18.1 ATP8A2P2 USP49 ZMYM2 ATAD2B PANK3 FNTA
MED13 KANSL1L RNF115 NIPBL SEMA6A UNC80 TRIM33 LHFPL5 TAOK1 RP11-203I2.2 KCNJ13 USF3 KIF1B OLA1P3 ZNF347 CCDC83 ASB4 DELEC1 PFN1P2 HSPE1P13 BMS1P1 EFCAB13 CTD-2311M21.2 ZNF562 UBR3
FAM47E BRWD1 SPDYE16 GAB1 CLMN RP11-484L7.2 NHLRC2 WASH5P ERVW-1 ARHGAP5 SZT2 SERPINA10 USP34 FGF13 NXNL2 CFL1P1 PCDHA4 PTAR1 RICTOR GLB1L3 MSI2 ACSM2A HAPSTR1 MBD5 SMAD2
GOLGA2P5 MPV17L MPPED2 SPDYE5 MYSM1 CDKL5 AKR1B15 KLRD1 OPHN1 ATXN7 CCDC30 EPPIN KAT6A CSPG4P12 SPATA6L USP37 MAK CAPS2 ARHGAP26 RP11-308D16.2 KIAA0825 PPM1L VNN3P PLCL2 DYNAP
RP11-157K17.5 KALRN CBLB ZNF154 NSD3 CLASP2 TAS2R64P CLOCK AL023806.1 MYO9A APOL4 SLC6A20 NPIPB5 RBM33 GADL1 ZNF670-ZNF695 RAD51D ZNF91 ZNF106 ZNF37A DDX17 RGSL1 FOXN3 JAK2 GARNL3
DNHD1 MUC20 DICER1 AACSP1 CPLANE1 ABI2 RP11-2H8.4 EFCAB5 AFF4 CHD9 RDH16 RP11-646I6.3 TTC34 PROX1 PHC3 RP5-1063M23.3 ARL17A DMTF1 ANKLE1 GATAD1 SMAD4 ZBTB37 UBXN7 RP3-449O17.1 PDE6A
AC092881.1 C2CD3 GALR1 KLHL24 ADAM32 ZNF638 ASPA RP1-37M3.8 GTF2IP7 INTS6 ZNF141 RAB21 ELF2 SNX13 PCCA TPH2 CREBZF POU5F2 PIK3CA N4BP2L2 TRAPPC3L TTC7B CYB5R4 HELZ ZNF233
KIAA2012 POC1B PEAK1 NUDT16L2P ZNF621 RP11-455G16.1 REDIC1 ASH1L ZNF791 ZBTB16 TMEM14EP BRAF DDHD1 OTULIN UTS2B BPTF TET2 TUT4 ATP10B SCAF11 INO80D HELB NCOR1 NF1 ZNF264
NPAP1 RASEF ALMS1 ZNF8 UBAP1L DST NPIPB4 LINC02898 MTRFR AFF1 POLR2J3 PPIP5K2 RP11-124L9.2 AC073333.1 HECTD4 CHP2 ARMC8 TAS2R30 AL590762.10 RP11-188C12.2 HIPK2 TRDMT1 ZNF235 SYNE2 CECR7
NFX1 RASA1 ADCY2 CLASP1 ZNF546 PHF20L1 SCAI ZNF207 ZNF280D EYS MON2 ACSM6 ZNRF2 RPAP2 TMC2 POLR1HASP ANKRD20A19P RAB3IP PDS5B RP11-317F20.2 POLR2J2 AP3B2 XRCC2 TRPM7 TLL2
